Organism: Drosophila melanogaster
Source: FlyEnrichr library GO Biological Process GeneRIF
Set type: genes linked to the term through PubMed papers that mention both

Genes (13):
- 192347
- Thor (thor)
- MCU (Mitochondrial calcium uniporter)
- Gcn2 (Gcn2)
- Ire1 (Inositol-requiring enzyme-1)
- Marf (Mitochondrial assembly regulatory factor)
- TER94 (Transitional endoplasmic reticulum 94)
- Xbp1 (X box binding protein-1)
- tgo (tango)
- Pink1 (PTEN-induced putative kinase 1)
- crc (cryptocephal)
- park (parkin)
- CrebA (Cyclic-AMP response element binding protein A)

Gene set: response to endoplasmic reticulum stress (GO:0034976)
